GO term: synaptic vesicle maturation
Species: Sus scrofa
Database: Gene Ontology annotations
Description: Steps required to form an initiated synaptic vesicle into a fully formed and transmissible synaptic vesicle.
Identifier: GO:0016188
Parent terms: is a vesicle organization; is a developmental maturation
Child terms with annotated genes: synaptic vesicle lumen acidification (12)
Aspect: biological process
Evidence codes: IBA biological aspect of ancestor; ISS sequence or structural similarity

Genes annotated directly (4):
- RAB3A (RAB3A, member RAS oncogene family): involved in, ISS
- ZDHHC15 (zinc finger DHHC-type palmitoyltransferase 15): involved in, IBA
- ZDHHC2 (zinc finger DHHC-type palmitoyltransferase 2): involved in, IBA
- ZDHHC20 (zinc finger DHHC-type palmitoyltransferase 20): involved in, IBA

Further genes annotated to more specific terms (12):
- ATP6V1G3 (ATPase H+ transporting V1 subunit G3)
- ATP6V1A (ATPase H+ transporting V1 subunit A)
- ATP6V1F (ATPase H+ transporting V1 subunit F)
- ATP6V1C1 (ATPase H+ transporting V1 subunit C1)
- ATP6AP2 (ATPase H+ transporting accessory protein 2)
- ATP6V0D1 (ATPase H+ transporting V0 subunit d1)
- ATP6V1G2 (ATPase H+ transporting V1 subunit G2)
- CLCN3 (chloride voltage-gated channel 3)
- ATP6V1G1 (ATPase H+ transporting V1 subunit G1)
- ATP6V1H (ATPase H+ transporting V1 subunit H)
- ATP6V1B2 (ATPase H+ transporting V1 subunit B2)
- ATP6V0A4 (ATPase H+ transporting V0 subunit a4)
